# Compensated hypothyroidism

Organism: Homo sapiens
Source: Human Phenotype Ontology gene annotations

Condition associated with a raised serum concentration of thyroid stimulating hormone (TSH) but a normal serum free thyroxine (FT4).

Genes with this phenotype in their diseases (9):
- FOXI1 (forkhead box I1): Pendred syndrome (OMIM:274600)
- KCNJ10 (potassium inwardly rectifying channel subfamily J member 10): Pendred syndrome (OMIM:274600)
- NKX2-1 (NK2 homeobox 1): Brain-lung-thyroid syndrome (ORPHA:209905, occasional); brain-lung-thyroid syndrome (OMIM:610978)
- SLC26A4 (solute carrier family 26 member 4): Pendred syndrome (OMIM:274600)
- TANGO2 (transport and golgi organization 2 homolog): Recurrent metabolic encephalomyopathic crises-rhabdomyolysis-cardiac arrhythmia-intellectual disability syndrome (ORPHA:480864, frequent)
- TG (thyroglobulin): thyroid dyshormonogenesis 3 (OMIM:274700)
- THRB (thyroid hormone receptor beta): thyroid hormone resistance, generalized, autosomal recessive (OMIM:274300, 1/1)
- TREX1 (three prime repair exonuclease 1): Retinal vasculopathy with cerebral leukoencephalopathy and systemic manifestations (ORPHA:247691, frequent)
- TSHR (thyroid stimulating hormone receptor): Hypothyroidism due to TSH receptor mutations (ORPHA:90673, occasional)

Identifier: HP:0008223
Synonyms: Mild hypothyroidism; Subclinical hypothyroidism
Parent terms: is a Hypothyroidism
